# Leprosy, Paucibacillary

Organism: Homo sapiens
Source: DisGeNET, all sources
Class: Disease or Syndrome

Score below 0.1, mostly text-mined (31):
- SDHD (succinate dehydrogenase complex subunit D)
- MICA (MHC class I polypeptide-related sequence A)
- FCN2 (ficolin 2)
- CXCR3 (C-X-C motif chemokine receptor 3)
- HLA-DRB1 (major histocompatibility complex, class II, DR beta 1)
- ICAM1 (intercellular adhesion molecule 1)
- IFNG (interferon gamma)
- IL2RA (interleukin 2 receptor subunit alpha)
- IL10 (interleukin 10)
- CXCL10 (C-X-C motif chemokine ligand 10)
- LRP1 (LDL receptor related protein 1)
- MBL2 (mannose binding lectin 2)
- MICB (MHC class I polypeptide-related sequence B)
- MRC1 (mannose receptor C-type 1)
- NOS1 (nitric oxide synthase 1)
- NOS2 (nitric oxide synthase 2)
- S100A1 (S100 calcium binding protein A1)
- S100B (S100 calcium binding protein B)
- SELE (selectin E)
- SLC11A1 (solute carrier family 11 member 1)
- SOX9 (SRY-box transcription factor 9)
- TNF (tumor necrosis factor)
- VCAM1 (vascular cell adhesion molecule 1)
- VDR (vitamin D receptor)
- RIPK2 (receptor interacting serine/threonine kinase 2)
- SRA1 (steroid receptor RNA activator 1)
- C1D (C1D nuclear receptor corepressor)
- CHERP (calcium homeostasis endoplasmic reticulum protein)
- CYFIP1 (cytoplasmic FMR1 interacting protein 1)
- AKR1B10 (aldo-keto reductase family 1 member B10)
- SCAF1 (SR-related CTD associated factor 1)

UMLS: C1562908
